# decreased size of the pharyngeal region

Organism: Xenopus laevis
Source: Xenbase phenotype annotations

An abnormal reduction in the size of the pharyngeal region.

Genes whose perturbation gives this phenotype (2):
- hmga2.S (high mobility group AT-hook 2 S homeolog): morpholino injection PMID:26806704
- hmga2.L (high mobility group AT-hook 2 L homeolog): morpholino injection PMID:26806704

Identifier: XPO:0103358
Synonyms: abnormally small pharyngeal region
